Organism: Homo sapiens
Source: ChEA3 tissue library, liver
Content: genes co-expressed with the factor in samples of this tissue

Co-expressed genes (300):
CSDE1, RAD23B, FNBP1L, ANKIB1, FKTN, GPR107, YWHAG, COPG2, CTNND1, YAP1, FGD6, VEZT, AHCYL1, ZNF146, GSK3B, RALGAPB, DDX42, ZDHHC5, PTBP3, TEAD1, UBP1, TCF20, RPRD1A, CDV3, ZNF217,
FAM199X, RGP1, GTF2I, ZFP91, IPO7, TMEM131, UBE3C, GTF2IP4, ZMYM4, IPO8, ZSCAN29, NCKAP1, DYNC1LI2, DNAJC13, DDX6, ZKSCAN8, GNB1, SECISBP2L, ADAM10, ZFYVE9, FAM168B, SPTAN1, MFN1, CD2AP, SCAF8,
EIF4G2, CSNK2A1, NRAS, PTPN11, CANX, APP, SP1, PLEKHA8, CBX1, LMTK2, OCRL, MIB1, RAB3GAP1, AP2B1, PREPL, GTF3C4, FOXJ3, CTNNA1, PCYT1A, RYK, RC3H2, CAMSAP1, ARF3, SUDS3, UBTD2,
EIF4G1, PKN2, FAM120A, PAWR, CHD4, IGF2R, BAZ2A, ADAR, SCRN1, MAP4K3, AP3M1, PAPOLA, TSLIG3B, SPIN1, MTX3, FAM168A, ARFGEF2, AGAP1, SEPTIN2, B4GALT5, SYNCRIP, PURB, ENAH, PLXNA1, KHDRBS1,
DLG1, HNRNPA3, MAPK6, ECPAS, JPT2, ZNF629, ATXN1L, BRPF3, PICALM, DOCK1, DCTN4, HDLBP, AP1G1, TP53BP1, HS2ST1, DPY19L3, ARHGEF34P, CASC3, ARCN1, CCDC6, UBE2E1, TM9SF3, CHAMP1, KTN1, GXYLT1,
CLTC, BMPR1A, HNRNPUL2, COPA, PIP5K1A, ZFP62, NOTCH2, SMG7, EIF4G3, ACTR2, PRKCI, DDB1, RANBP9, TAB3, RABGAP1, NEO1, PTPRK, CAMSAP2, COPB2, UBE2K, G3BP2, ZBTB6, LSM14B, CMTM4, CHD8,
BCL9L, SUN1, UBXN7, BCL9, SMAD5, KDM1B, LANCL1, TNPO1, CADM4, KIAA0232, MTOR, GOLGA2P7, TCAF1, SNX12, ZNF740, CNOT1, SPTBN1, PARP4, SHROOM3, TRIP12, TASOR2, E2F3, CDC42BPB, SIN3A, SGPL1,
JRKL, NFYA, PRRC2A, KPNA4, GANAB, CAPRIN1, SPIRE1, DLG5, MSL1, SOS1, ERLIN2, SCYL2, WDR26, ATMIN, KPNB1, SLC38A1, ANKRD52, ERBIN, NUCKS1, SMURF1, MTND4P9, SMARCA5, MFAP3, TJP1, ZNF618,
AFTPH, ATP13A3, NIPA1, ZNF197, ATXN7L3, CNNM4, DCAF7, ATP2A2, WWC1, FBXO11, PTK2, ADNP2, XPO1, CSRNP2, NHSL3, RHOBTB3, AGFG1, DHX57, PKP4, TRRAP, CAND1, PPP2R3A, FXR1, SMIM13, SCARB2,
ZDHHC20, PUM2, AKAP11, SRP72, MIER3, RCOR1, HNRNPUL2-BSCL2, SLC39A6, ZNF532, ARPP19, TRAM1, BAZ1B, AMOTL2, SEC24C, AGRN, QSER1, NSD1, AZIN1, SOCS7, PAK2, GOLGA2, KIF13B, MAN2A1, SRPK1, BBX,
DLST, NCOA6, TNKS2, UBQLN1, CTNNB1, APAF1, FBXW2, PPFIA1, HEXIM1, BPNT2, ARHGEF5, KIF1B, NF1, XPR1, INPPL1, MMGT1, PTPN13, AGO1, ANKS6, ADO, WDR11, PBX2, CCNJ, ITPRID2, KIAA0319L,
SPAG1, PPP3CB, PRRC1, USO1, JADE3, PIK3C2A, ZBTB26, MEX3C, NKAPD1, EIF3A, GLYR1, THRAP3, RBM27, KIAA0753, TLK2, ZNF609, FSCN2, ATXN7L3B, AHNAK, STRN, DSG2, USP22, TAF5L, FAT1, SZRD1

Transcription factor: ZNF664 (zinc finger protein 664)
